Organism: Homo sapiens
Source: Harmonizome dataset GO Biological Process Annotations
Set type: biological process
Association: gene-biological process associations from curated gene annotations
Measurement: association by literature curation

Genes (2167):
A1CF A2M A3GALT2 A4GALT A4GNT AAAS AACS AADAT AAK1 AAMP AANAT AARS1 AARS2 AASDH AASDHPPT AASS AATF ABAT ABCA1 ABCA10 ABCA12 ABCA13 ABCA2 ABCA3 ABCA4
ABCA5 ABCA6 ABCA7 ABCA8 ABCA9 ABCB1 ABCB10 ABCB11 ABCB4 ABCB5 ABCB6 ABCB7 ABCB8 ABCB9 ABCC1 ABCC10 ABCC11 ABCC12 ABCC2 ABCC3 ABCC4 ABCC5 ABCC6 ABCC8 ABCC9
ABCD1 ABCD2 ABCD3 ABCD4 ABCE1 ABCF1 ABCG1 ABCG2 ABCG4 ABCG5 ABCG8 ABHD10 ABHD12 ABHD3 ABHD5 ABHD6 ABI1 ABI2 ABI3 ABI3BP ABL1 ABL2 ABLIM1 ABLIM2 ABLIM3
ABO ABR ABRA ABT1 ABTB1 ABTB2 ACAA1 ACAA2 ACACA ACACB ACAD11 ACAD8 ACADL ACADM ACADS ACADSB ACADVL ACAP2 ACAT1 ACBD5 ACD ACE ACE2 ACER1 ACER2
ACER3 ACHE ACIN1 ACKR2 ACKR3 ACLY ACMSD ACO1 ACO2 ACOT1 ACOT11 ACOT12 ACOT2 ACOT4 ACOT7 ACOT8 ACOT9 ACOX1 ACOX2 ACOX3 ACOXL ACP1 ACP2 ACP3 ACP4
ACP5 ACP6 ACR ACSBG1 ACSBG2 ACSF2 ACSF3 ACSL1 ACSL3 ACSL4 ACSL5 ACSL6 ACSM1 ACSM2A ACSM2B ACSM3 ACSM4 ACSM5 ACSM6 ACSS1 ACSS2 ACTA1 ACTA2 ACTB ACTC1
ACTG1 ACTL6A ACTL6B ACTL8 ACTN1 ACTN2 ACTN3 ACTN4 ACTR10 ACTR1A ACTR2 ACTR3 ACTR3B ACTR3C ACTR5 ACTR8 ACVR1 ACVR1B ACVR1C ACVR2A ACVR2B ACVRL1 ACY1 ACY3 ACYP1
ACYP2 ADA ADA2 ADAD1 ADAD2 ADAM10 ADAM12 ADAM15 ADAM17 ADAM18 ADAM2 ADAM20 ADAM21 ADAM22 ADAM30 ADAM8 ADAM9 ADAMTS12 ADAMTS13 ADAMTS14 ADAMTS2 ADAMTS20 ADAMTS3 ADAMTS4 ADAMTS5
ADAMTS7 ADAMTS8 ADAMTS9 ADAMTSL1 ADAMTSL4 ADAR ADARB1 ADARB2 ADAT1 ADAT2 ADAT3 ADCK1 ADCK2 ADCK5 ADCY1 ADCY10 ADCY2 ADCY3 ADCY4 ADCY5 ADCY6 ADCY7 ADCY8 ADCY9 ADCYAP1
ADCYAP1R1 ADD1 ADD2 ADGRA2 ADGRB1 ADGRE2 ADGRE5 ADGRF5 ADGRG1 ADGRV1 ADH1A ADH1B ADH1C ADH4 ADH5 ADH6 ADH7 ADHFE1 ADI1 ADIG ADIPOQ ADIPOR1 ADIPOR2 ADIRF ADK
ADM ADM2 ADNP ADNP2 ADORA1 ADORA2A ADORA2B ADORA3 ADPGK ADPRH ADPRHL1 ADPRS ADRA1A ADRA1B ADRA1D ADRA2A ADRA2B ADRA2C ADRB1 ADRB2 ADRB3 ADRM1 ADSL ADSS1 ADSS2
AEBP1 AEBP2 AEN AFF2 AFF3 AFF4 AFG3L2 AFMID AFP AGA AGAP2 AGAP3 AGBL1 AGBL2 AGBL4 AGBL5 AGER AGFG1 AGGF1 AGK AGL AGMAT AGMO AGO1 AGO2
AGO3 AGO4 AGPAT1 AGPAT2 AGPAT3 AGPAT4 AGPAT5 AGPS AGR2 AGRN AGT AGTPBP1 AGTR1 AGTR2 AGXT AGXT2 AHCTF1 AHCY AHCYL1 AHCYL2 AHI1 AHNAK2 AHR AHRR AHSP
AICDA AIF1 AIFM1 AIFM2 AIFM3 AIM2 AIMP1 AIMP2 AIP AIPL1 AIRE AJUBA AK1 AK2 AK3 AK5 AK6 AK7 AK8 AK9 AKAP13 AKAP17A AKAP3 AKAP4 AKAP5
AKAP6 AKAP8 AKAP9 AKIP1 AKIRIN2 AKNA AKR1A1 AKR1B1 AKR1B10 AKR1C1 AKR1C2 AKR1C3 AKR1C4 AKR1D1 AKR7A2 AKR7A3 AKT1 AKT1S1 AKT2 AKT3 AKTIP ALAD ALAS1 ALAS2 ALB
ALCAM ALDH18A1 ALDH1A1 ALDH1A2 ALDH1A3 ALDH1L1 ALDH1L2 ALDH2 ALDH3A1 ALDH3A2 ALDH3B1 ALDH4A1 ALDH5A1 ALDH6A1 ALDH7A1 ALDH8A1 ALDH9A1 ALDOA ALDOB ALDOC ALG1 ALG10 ALG10B ALG11 ALG12
ALG13 ALG14 ALG1L1P ALG2 ALG3 ALG5 ALG6 ALG8 ALG9 ALK ALKBH1 ALKBH2 ALKBH3 ALKBH4 ALKBH5 ALKBH7 ALKBH8 ALLC ALMS1 ALOX12 ALOX12B ALOX15 ALOX15B ALOX5 ALOX5AP
ALOXE3 ALPG ALPI ALPK1 ALPK2 ALPK3 ALPL ALPP ALS2 ALS2CL ALX1 ALX3 ALX4 ALYREF AMACR AMBP AMBRA1 AMD1 AMDHD1 AMDHD2 AMELX AMER1 AMFR AMH AMHR2
AMIGO1 AMN AMOT AMOTL1 AMPD1 AMPD2 AMPD3 AMPH AMT ANAPC1 ANAPC10 ANAPC11 ANAPC13 ANAPC15 ANAPC16 ANAPC2 ANAPC4 ANAPC5 ANAPC7 ANG ANGPT1 ANGPT2 ANGPT4 ANGPTL3 ANGPTL4
ANGPTL6 ANGPTL8 ANK1 ANK2 ANK3 ANKFY1 ANKH ANKK1 ANKLE2 ANKRD1 ANKRD13C ANKRD17 ANKRD2 ANKRD33 ANKS1A ANKS4B ANLN ANO1 ANO10 ANO2 ANO3 ANO4 ANO5 ANO6 ANO7
ANO8 ANO9 ANOS1 ANP32A ANPEP ANTXR1 ANXA1 ANXA11 ANXA13 ANXA2 ANXA3 ANXA4 ANXA6 ANXA7 ANXA9 AOC1 AOC2 AOC3 AOPEP AOX1 AP1AR AP1B1 AP1G1 AP1G2 AP1M1
AP1M2 AP1S1 AP1S2 AP1S3 AP2A1 AP2A2 AP2B1 AP2M1 AP2S1 AP3B1 AP3B2 AP3D1 AP3M1 AP3M2 AP3S1 AP3S2 AP5S1 AP5Z1 APAF1 APBA1 APBA2 APBA3 APBB1 APBB1IP APBB2
APC APCDD1 APCS APEH APEX1 APEX2 APH1A APH1B API5 APIP APLF APLP1 APLP2 APOA1 APOA2 APOA5 APOB APOBEC1 APOBEC2 APOBEC3C APOBEC3F APOBEC3G APOBEC3H APOBEC4 APOBR
APOC1 APOC2 APOC3 APOD APOE APOF APOH APOL1 APOLD1 APOM APP APPL1 APPL2 APRT APTX AQP1 AQP10 AQP11 AQP2 AQP3 AQP4 AQP5 AQP6 AQP7 AQP8
AQP9 AQR AR ARAF ARAP1 ARAP3 ARC ARCN1 AREG AREL1 ARF1 ARF3 ARF4 ARF6 ARFGAP1 ARFGAP3 ARFGEF1 ARFGEF2 ARFIP2 ARFRP1 ARG1 ARG2 ARGFX ARGLU1 ARHGAP10
ARHGAP21 ARHGAP22 ARHGAP24 ARHGAP26 ARHGAP35 ARHGAP39 ARHGAP4 ARHGAP44 ARHGAP5 ARHGAP6 ARHGDIA ARHGDIB ARHGEF10 ARHGEF11 ARHGEF12 ARHGEF16 ARHGEF17 ARHGEF18 ARHGEF2 ARHGEF26 ARHGEF28 ARHGEF5 ARHGEF6 ARHGEF7 ARHGEF9
ARID1A ARID1B ARID2 ARID3A ARID3B ARID3C ARID4A ARID4B ARID5A ARID5B ARIH1 ARIH2 ARL1 ARL11 ARL13B ARL2 ARL2BP ARL3 ARL4A ARL4D ARL6 ARL6IP1 ARL6IP4 ARL8A ARL8B
ARMC6 ARNT ARNT2 ARPC1A ARPC1B ARPC2 ARPC3 ARPC5 ARPC5L ARPP19 ARPP21 ARRB1 ARRB2 ARSA ARSB ARSD ARSF ARSG ARSH ARSI ARSJ ARSK ARSL ART1 ART3
ART4 ART5 ARTN ARV1 ARX AS3MT ASAH1 ASAH2 ASAP1 ASAP3 ASB1 ASB10 ASB11 ASB12 ASB13 ASB14 ASB15 ASB16 ASB17 ASB18 ASB2 ASB4 ASB5 ASB6 ASB7
ASB8 ASB9 ASCC1 ASCC2 ASCC3 ASCL1 ASCL2 ASCL3 ASCL4 ASF1A ASF1B ASGR1 ASGR2 ASH1L ASH2L ASIC1 ASIC2 ASIC3 ASIC4 ASIC5 ASIP ASL ASMT ASNS ASNSD1
ASPA ASPDH ASPG ASPH ASPHD1 ASPHD2 ASPM ASRGL1 ASS1 ASTE1 ASTN1 ASXL1 ASXL2 ASXL3 ASZ1 ATAD1 ATAD2 ATAD3A ATAD5 ATAT1 ATCAY ATE1 ATF1 ATF2 ATF3
ATF4 ATF5 ATF6 ATF6B ATF7 ATF7IP ATF7IP2 ATG10 ATG101 ATG12 ATG13 ATG14 ATG16L1 ATG16L2 ATG2A ATG2B ATG3 ATG4A ATG4B ATG4C ATG4D ATG5 ATG7 ATG9A ATG9B
ATIC ATL1 ATL2 ATL3 ATM ATMIN ATN1 ATOH1 ATOH7 ATOH8 ATOX1 ATP10A ATP10B ATP10D ATP11A ATP11B ATP11C ATP12A ATP13A2 ATP13A4 ATP1A1 ATP1A2 ATP1A3 ATP1A4 ATP1B1
ATP1B2 ATP1B3 ATP1B4 ATP2A1 ATP2A2 ATP2A3 ATP2B1 ATP2B2 ATP2B3 ATP2B4 ATP2C1 ATP2C2 ATP4A ATP4B ATP5F1A ATP5F1B ATP5F1C ATP5F1D ATP5F1E ATP5IF1 ATP5MC1 ATP5MC2 ATP5MC3 ATP5ME ATP5MF
ATP5MG ATP5MGL ATP5PB ATP5PD ATP5PF ATP5PO ATP6AP1 ATP6AP1L ATP6AP2 ATP6V0A1 ATP6V0A2 ATP6V0A4 ATP6V0B ATP6V0C ATP6V0D1 ATP6V0D2 ATP6V0E1 ATP6V0E2 ATP6V1A ATP6V1B1 ATP6V1B2 ATP6V1C1 ATP6V1C2 ATP6V1D ATP6V1E1
ATP6V1E2 ATP6V1F ATP6V1G1 ATP6V1G2 ATP6V1G3 ATP6V1H ATP7A ATP7B ATP8A1 ATP8A2 ATP8B1 ATP8B2 ATP8B3 ATP8B4 ATP9A ATP9B ATR ATRAID ATRIP ATRN ATRX ATXN1 ATXN10 ATXN1L ATXN2
ATXN2L ATXN3 ATXN3L ATXN7 ATXN7L3 AUH AUNIP AURKA AURKAIP1 AURKB AURKC AVEN AVIL AVL9 AVP AVPI1 AVPR1A AVPR1B AVPR2 AWAT2 AXIN1 AXIN2 AXL AZGP1 AZI2
AZIN1 AZIN2 AZU1 B2M B3GALNT1 B3GALNT2 B3GALT1 B3GALT2 B3GALT4 B3GALT5 B3GALT6 B3GAT1 B3GAT2 B3GAT3 B3GLCT B3GNT1 B3GNT2 B3GNT3 B3GNT4 B3GNT5 B3GNT6 B3GNT7 B3GNT8 B3GNT9 B4GALNT1
B4GALNT2 B4GALT1 B4GALT2 B4GALT3 B4GALT4 B4GALT5 B4GALT6 B4GALT7 B9D1 B9D2 BAAT BABAM1 BABAM2 BACE1 BACE2 BACH1 BACH2 BAD BAG1 BAG2 BAG3 BAG4 BAG5 BAG6 BAHD1
BAIAP2 BAIAP2L1 BAIAP2L2 BAIAP3 BAK1 BAMBI BANF1 BANK1 BANP BAP1 BARD1 BARHL1 BARHL2 BARX1 BARX2 BASP1 BATF BATF2 BATF3 BAX BAZ1A BAZ1B BAZ2A BAZ2B BBC3
BBIP1 BBOF1 BBOX1 BBS1 BBS10 BBS12 BBS2 BBS4 BBS5 BBS7 BBS9 BBX BCAN BCAP29 BCAP31 BCAR1 BCAS2 BCAS3 BCAT1 BCAT2 BCCIP BCDIN3D BCHE BCKDHA BCKDHB
BCKDK BCL10 BCL11A BCL11B BCL2 BCL2A1 BCL2L1 BCL2L10 BCL2L11 BCL2L13 BCL2L14 BCL2L15 BCL2L2 BCL3 BCL6 BCL7C BCL9 BCL9L BCLAF1 BCO1 BCO2 BCOR BCORL1 BCR BCS1L
BDH1 BDH2 BDKRB1 BDKRB2 BDNF BDP1 BECN1 BECN2 BEST1 BEST2 BEST3 BEST4 BET1 BEX1 BEX2 BFAR BFSP1 BFSP2 BGLAP BGN BHLHA15 BHLHA9 BHLHE22 BHLHE23 BHLHE40
BHLHE41 BHMT BHMT2 BICD1 BICD2 BICDL1 BID BIK BIN1 BIN2 BIN3 BIRC2 BIRC3 BIRC5 BIRC6 BIRC7 BIRC8 BLCAP BLID BLK BLM BLMH BLNK BLOC1S1 BLOC1S2
BLOC1S3 BLOC1S4 BLOC1S5 BLOC1S6 BLVRA BLVRB BLZF1 BMAL1 BMAL2 BMF BMP1 BMP10 BMP15 BMP2 BMP2K BMP3 BMP4 BMP5 BMP6 BMP7 BMP8A BMP8B BMPER BMPR1A BMPR1B
BMPR2 BMS1 BMX BNC1 BNC2 BNIP1 BNIP2 BNIP3 BNIP3L BNIPL BOC BOD1 BOD1L2 BOK BOLL BOP1 BORA BPGM BPHL BPNT1 BPTF BRAF BRAP BRCA1 BRCA2
BRCC3 BRD1 BRD2 BRD3 BRD4 BRD7 BRD8 BRD9 BRDT BRF1 BRF2 BRINP1 BRINP2 BRINP3 BRIP1 BRK1 BRMS1 BRMS1L BRPF1 BRPF3 BRSK1 BRSK2 BRWD1 BRWD3 BSCL2
BSG BSN BSND BSPH1 BST2 BSX BTBD1 BTBD3 BTBD9 BTD BTF3 BTG1 BTG2 BTG4 BTK BTN3A1 BTN3A2 BTRC BUB1 BUB1B BUB3 BUD13 BUD31 BYSL BZW1
BZW2 C10orf90 C15orf62 C1D C1GALT1 C1GALT1C1 C1QA C1QBP C1QTNF1 C1QTNF3 C2CD3 C2CD4A C2CD4B C2CD5 C3 C3AR1 C3orf38 C5 C5AR1 C6 C6orf120 C6orf15 C7 C8A C8B
C8G C9 C9orf72 CA1 CA12 CA13 CA2 CA3 CA4 CA5A CA5B CA6 CA7 CA8 CA9 CAAP1 CAB39 CAB39L CABLES1 CABLES2 CABP4 CABYR CACFD1 CACNA1A CACNA1B
CACNA1C CACNA1D CACNA1E CACNA1F CACNA1G CACNA1H CACNA1I CACNA1S CACNA2D1 CACNA2D2 CACNA2D3 CACNA2D4 CACNB1 CACNB2 CACNB3 CACNB4 CACNG1 CACNG2 CACNG3 CACNG4 CACNG5 CACNG6 CACNG7 CACNG8 CACTIN
CACUL1 CACYBP CAD CADM1 CADM2 CADM3 CADPS CADPS2 CALB1 CALB2 CALCA CALCB CALCOCO1 CALCOCO2 CALCR CALCRL CALD1 CALHM1 CALHM2 CALHM3 CALR CALR3 CALU CALY CAMK1
CAMK1D CAMK1G CAMK2A CAMK2B CAMK2D CAMK2G CAMK4 CAMKK1 CAMKK2 CAMKMT CAMKV CAMLG CAMP CAMSAP1 CAMSAP2 CAMSAP3 CAMTA1 CAMTA2 CAND1 CAND2 CANT1 CANX CAP1 CAP2 CAPG
CAPN1 CAPN10 CAPN2 CAPN3 CAPN6 CAPNS1 CAPZA1 CAPZA2 CAPZA3 CAPZB CARD11 CARD14 CARD6 CARF CARM1 CARNS1 CARS1 CARS2 CARTPT CASC3 CASK CASP1 CASP10 CASP12 CASP14
CASP2 CASP3 CASP4 CASP5 CASP6 CASP7 CASP8 CASP8AP2 CASP9 CASQ1 CASQ2 CASR CASS4 CASZ1 CAT CATIP CATSPER1 CATSPER2 CATSPER3 CATSPER4 CATSPERB CATSPERD CATSPERG CAV1 CAV2
CAV3 CBFA2T2 CBFA2T3 CBFB CBL CBLB CBLC CBLL1 CBLN1 CBLN4 CBR1 CBR3 CBR4 CBX2 CBX3 CBX4 CBX5 CBX6 CBX7 CBX8 CBY1 CC2D1A CC2D1B CC2D2A CCAR1
CCAR2 CCDC124 CCDC126 CCDC13 CCDC22 CCDC28B CCDC39 CCDC40 CCDC47 CCDC59 CCDC62 CCDC66 CCDC78 CCDC8 CCDC80 CCDC85B CCDC86 CCDC87 CCDC88A CCDC88C CCHCR1 CCIN CCK CCKAR CCKBR
CCL1 CCL11 CCL13 CCL14 CCL15 CCL16 CCL17 CCL18 CCL19 CCL2 CCL20 CCL21 CCL22 CCL23 CCL24 CCL25 CCL26 CCL27 CCL28 CCL3 CCL5 CCL7 CCL8 CCM2 CCNA1
CCNA2 CCNB1 CCNB1IP1 CCNB2 CCNB3 CCNC CCND1 CCND2 CCND3 CCNDBP1 CCNE1 CCNE2 CCNF CCNG1 CCNG2 CCNH CCNK CCNL1 CCNL2 CCNO CCNT1 CCNT2 CCNY CCP110 CCPG1
CCR1 CCR10 CCR2 CCR3 CCR4 CCR5 CCR6 CCR7 CCR8 CCR9 CCS CCSER2 CCT2 CCT3 CCT4 CCT5 CCT6A CCT6B CCT7 CCT8 CCT8L2 CD109 CD14 CD151 CD177
CD180 CD1C CD1D CD2 CD200R1 CD209 CD226 CD24 CD244 CD247 CD248 CD276 CD28 CD2AP CD2BP2 CD320 CD33 CD34 CD36 CD38 CD3D CD3E CD3G CD4 CD40
CD40LG CD44 CD46 CD47 CD48 CD5 CD52 CD55 CD58 CD59 CD5L CD63 CD68 CD69 CD7 CD70 CD72 CD74 CD79A CD80 CD81 CD84 CD86 CD8A CD8B
CD9 CD93 CDA CDC123 CDC14A CDC14B CDC16 CDC20 CDC23 CDC25A CDC25B CDC25C CDC26 CDC27 CDC34 CDC37 CDC37L1 CDC40 CDC42 CDC42BPA CDC42BPB CDC42BPG CDC42EP1 CDC42EP2 CDC42EP3
CDC42EP4 CDC42EP5 CDC45 CDC5L CDC6 CDC7 CDC73 CDCA2 CDCA3 CDCA5 CDCA7 CDCA7L CDCA8 CDH1 CDH10 CDH11 CDH12 CDH13 CDH15 CDH17 CDH18 CDH2 CDH23 CDH24 CDH3
CDH4 CDH5 CDH6 CDH7 CDH8 CDH9 CDIP1 CDIPT CDK1 CDK10 CDK11A CDK11B CDK12 CDK13 CDK14 CDK15 CDK16 CDK17 CDK18 CDK19 CDK2 CDK20 CDK2AP1 CDK3 CDK4
CDK5 CDK5R1 CDK5R2 CDK5RAP1 CDK5RAP2 CDK5RAP3 CDK6 CDK7 CDK8 CDK9 CDKAL1 CDKL1 CDKL2 CDKL3 CDKL4 CDKL5 CDKN1A CDKN1B CDKN1C CDKN2A CDKN2AIP CDKN2B CDKN2C CDKN2D CDKN3
CDO1 CDON CDS1 CDS2 CDSN CDT1 CDX2 CDX4 CDYL CEACAM1 CEACAM6 CEACAM8 CEBPA CEBPB CEBPD CEBPE CEBPG CEBPZ CECR2 CELF1 CELF2 CELF3 CELF4 CELF5 CELF6
CELSR1 CELSR2 CELSR3 CEND1 CENPA CENPC CENPE CENPF CENPH CENPI CENPK CENPL CENPM CENPN CENPO CENPP CENPQ CENPT CENPU CENPV CENPW CEP120 CEP126 CEP131 CEP135
CEP152 CEP162 CEP164 CEP250 CEP290 CEP350 CEP41 CEP55 CEP57 CEP57L1 CEP63 CEP68 CEP70 CEP72 CEP76 CEP78 CEP83 CEP89 CEP97 CEPT1 CER1 CERCAM CERK CERKL CERS1
CERS2 CERS3 CERS4 CERS5 CERS6 CERT1 CES1 CETN1 CETN2 CETN3 CETP CFAP126 CFAP20 CFAP221 CFAP263 CFAP410 CFAP46 CFAP74 CFD CFL1 CFL2 CFLAR CFP CFTR CGA
CGGBP1 CGN CGREF1 CGRRF1 CH25H CHAC1 CHAF1A CHAF1B CHAMP1 CHAT CHCHD1 CHCHD10 CHCHD3 CHCHD4 CHCHD5 CHCHD6 CHD1 CHD1L CHD2 CHD3 CHD4 CHD5 CHD6 CHD7 CHD8
CHD9 CHDH CHEK1 CHEK2 CHERP CHFR CHGA CHI3L1 CHIA CHKA CHKB CHL1 CHM CHML CHMP1A CHMP1B CHMP2A CHMP2B CHMP4A CHMP4B CHMP4C CHMP5 CHMP6 CHMP7 CHN1
CHORDC1 CHP1 CHP2 CHPF CHPF2 CHPT1 CHRAC1 CHRD CHRDL1 CHRDL2 CHRFAM7A CHRM1 CHRM2 CHRM3 CHRM4 CHRM5 CHRNA1 CHRNA10 CHRNA2 CHRNA3 CHRNA4 CHRNA5 CHRNA6 CHRNA9 CHRNB1
CHRNB2 CHRNB3 CHRNB4 CHRND CHRNE CHRNG CHST1 CHST11 CHST12 CHST13 CHST14 CHST15 CHST2 CHST3 CHST4 CHST5 CHST6 CHST7 CHST8 CHST9 CHSY1 CHSY3 CHTF18 CHTOP CHUK
CHURC1 CHURC1-FNTB CIAO1 CIAPIN1 CIART CIB1 CIC CIDEA CIDEB CIDEC CIITA CINP CIPC CIRBP CIRSR CISD2 CISH CIT CITED1 CITED2 CITED4 CKAP2 CKAP5 CKB CKLF
CKM CKMT2 CKS1B CKS2 CLASP1 CLASP2 CLASRP CLC CLCA1 CLCA2 CLCA4 CLCC1 CLCF1 CLCN1 CLCN2 CLCN3 CLCN4 CLCN5 CLCN6 CLCN7 CLCNKA CLCNKB CLDN1 CLDN11 CLDN12
CLDN14 CLDN15 CLDN16 CLDN17 CLDN18 CLDN19 CLDN20 CLDN22 CLDN23 CLDN3 CLDN6 CLDN9 CLEC16A CLEC1B CLEC3B CLEC4F CLEC4M CLEC5A CLEC7A CLGN CLIC1 CLIC2 CLIC3 CLIC4 CLIC5
CLIC6 CLINT1 CLIP1 CLIP3 CLK1 CLK2 CLK3 CLK4 CLMN CLN3 CLN5 CLN6 CLN8 CLNS1A CLOCK CLP1 CLPB CLPS CLPTM1 CLPTM1L CLPX CLRN1 CLSPN CLSTN3 CLTA
CLTC CLTCL1 CLU CLUH CLUL1 CLVS1 CLVS2 CMA1 CMAS CMPK1 CMPK2 CMTM7 CMTR1 CMTR2 CNBP CNDP2 CNEP1R1 CNGA1 CNGA2 CNGA3 CNGA4 CNGB1 CNGB3 CNIH2 CNIH3
CNN1 CNN2 CNN3 CNOT1 CNOT10 CNOT11 CNOT2 CNOT3 CNOT4 CNOT6 CNOT6L CNOT7 CNOT8 CNP CNR1 CNTF CNTLN CNTN1 CNTN2 CNTN4 CNTN6 CNTNAP1 CNTNAP2 CNTNAP3 CNTRL
CNTROB COA6 COASY COBL COG1 COG2 COG3 COG4 COG7 COL10A1 COL11A1 COL11A2 COL12A1 COL13A1 COL14A1 COL15A1 COL16A1 COL17A1 COL18A1 COL19A1 COL1A1 COL1A2 COL20A1 COL21A1 COL22A1
COL23A1 COL24A1 COL25A1 COL26A1 COL27A1 COL28A1 COL2A1 COL3A1 COL4A1 COL4A2 COL4A3 COL4A4 COL4A5 COL4A6 COL5A1 COL5A2 COL5A3 COL6A1 COL6A2 COL6A3 COL6A5 COL6A6 COL7A1 COL8A1 COL8A2
COL9A1 COL9A2 COL9A3 COLEC12 COLGALT1 COLGALT2 COLQ COMMD1 COMMD10 COMMD2 COMMD3 COMMD4 COMMD5 COMMD6 COMMD7 COMMD8 COMMD9 COMP COMT COPA COPB1 COPB2 COPE COPG1 COPRS
COPS2 COPS3 COPS4 COPS5 COPS6 COPS7A COPS7B COPS8 COPZ1 COQ2 COQ3 COQ4 COQ5 COQ6 COQ7 COQ8A COQ8B COQ9 CORIN CORO1A CORO1B CORO1C CORO2A CORO2B CORO6
CORT COX10 COX11 COX15 CPAP DEUP1 DMAC2L DNAAF19 ECRG4 EMSY EPOP FAAP100 FAAP20 FAAP24 GPAT3 GPAT4 GRK2 GRK3 HIKESHI IFT38 ILRUN INTS13 JAML JHY KASH5
KNL1 KYAT1 KYAT3 LIAT1 LMTK1 LRMDA MACIR MAPDA MCUB MPIG6B MT-CO1 MTRFR NAXD NAXE NOCT ODAD2 ODAD3 PAXX POLR1G POPDC1 PPDPFL RIOX1 RLIG1 RTL10 RTRAF
SAMTOR SELENOH SGF29 SPMIP6 SPOUT1 SVBP TCIM TERB1 TLE5 TMEM250 TMEM266 TRMO TSPOAP1 TWNK UTP4 VSIR ZSWIM9

Gene list: cellular process
Any process that is carried out at the cellular level, but not necessarily restricted to a single cell. For example, cell communication occurs among more than one cell, but occurs at the cellular level. (Gene Ontology, GO_0009987)
Link: http://amigo.geneontology.org/amigo/term/GO:0009987
